# mmu-miR-1249-5p

Organism: Mus musculus
Source: DIANA-TarBase v9

Targets supported by HITS-CLIP (1):
Nsd3
